GO term: poly(U) RNA binding
Species: Schizosaccharomyces pombe
Database: Gene Ontology annotations
Description: Binding to a sequence of uracil residues in an RNA molecule.
Identifier: GO:0008266
Synonyms: poly(U) binding
Parent terms: is a poly-pyrimidine tract binding
Aspect: molecular function
Evidence codes: EXP inferred from experiment; IDA direct assay; IEA electronic annotation; IPI physical interaction

Genes annotated directly (9):
- dis32 (3'-5'-exoribonuclease Dis32): enables, IDA PMID:26057668; IEA
- lsm1 (mRNA-decapping complex subunit Lsm1): enables, EXP PMID:32518066
- lsm2 (U6 snRNP-associated core protein): contributes to, IPI with lsm3 PMID:22615807
- lsm3 (U6 snRNP-associated protein Lsm3): contributes to, IPI with lsm2 PMID:22615807
- lsm5 (U6 snRNP-associated protein Lsm5): enables, IDA PMID:22615807
- lsm6 (U6 snRNP-associated protein Lsm6): enables, IDA PMID:22615807
- lsm7 (U6 snRNP-associated protein Lsm7): enables, IDA PMID:22615807
- mei2 (RNA-binding protein Mei2): enables, IPI with sme2 PMID:35512546
- nrd1 (RNA-binding protein Nrd1): enables, IDA PMID:9671458
